microRNA set: regulation of opioid receptor signaling pathway
Species: Mus musculus
Database: miEAA, miRPathDB GO Biological process mature

microRNAs (1):
- mmu-miR-3964
